Organism: Caenorhabditis elegans
Source: TargetScan Worm 6.2
Method: predicted from conserved seed matches in 3' UTRs; 8mer sites are usually the strongest, then 7mer-m8 and 7mer-A1

Predicted targets with a conserved site (8):
uba-1 egl-19 dpy-2 R11F4.3 pac-1 exc-9 tmem-184 vhp-1

microRNA family (representative): cel-miR-243-3p
